protein K48-linked deubiquitination
Arabidopsis thaliana, Gene Ontology annotations

A protein deubiquitination process in which a K48-linked ubiquitin chain, i.e. a polymer of ubiquitin formed by linkages between lysine residues at position 48 of the ubiquitin monomers, is removed from a protein.

Identifier: GO:0071108
Parent terms: is a protein deubiquitination
Aspect: biological process
Evidence codes: IDA direct assay; IEA electronic annotation; ISS sequence or structural similarity

Genes annotated directly (5):
- AMSH1 (associated molecule with the SH3 domain of STAM 1): involved in, ISS
- AMSH2 (associated molecule with the SH3 domain of STAM 2): involved in, ISS
- AMSH3 (associated molecule with the SH3 domain of STAM 3): acts upstream of or within, IDA PMID:20543027 | involved in, IDA PMID:20543027
- AT1G28120 (ubiquitin thioesterase otubain-like protein): acts upstream of or within, IDA PMID:31491807
- AT1G43690 (ubiquitin interaction motif-containing protein): involved in, IEA
